Organism: Homo sapiens
Source: Rat Genome Database disease ontology annotations
Evidence codes: IAGP association of genotype and phenotype

Genes annotated directly (1):
- SOX9 (SRY-box transcription factor 9): IAGP from ClinVar; IAGP from ClinVar PMID:11323423; IAGP from ClinVar PMID:15806394; 2 more

Disease: Campomelic Dysplasia with Autosomal Sex Reversal
Identifier: DOID:9003184
Parent terms: is a campomelic dysplasia; is a disorder of sexual development
